# ear development (GO:0043583)

Organism: Homo sapiens
Source: miEAA, GO Annotations indirect mature

microRNAs (101):
- hsa-miR-124-3p
- hsa-miR-6722-5p
- hsa-miR-6780b-5p
- hsa-miR-4505
- hsa-miR-6870-5p
- hsa-miR-29b-3p
- hsa-miR-4787-5p
- hsa-miR-6849-3p
- hsa-miR-6873-5p
- hsa-miR-3652
- hsa-miR-7153-3p
- hsa-miR-6842-3p
- hsa-miR-198
- hsa-miR-6733-5p
- hsa-miR-449c-5p
- hsa-miR-4649-3p
- hsa-miR-889-5p
- hsa-miR-6893-5p
- hsa-miR-4271
- hsa-miR-5094
- hsa-miR-6127
- hsa-miR-24-3p
- hsa-miR-4669
- hsa-miR-3153
- hsa-miR-6825-5p
- hsa-miR-5787
- hsa-miR-6811-3p
- hsa-miR-491-5p
- hsa-miR-3135b
- hsa-miR-7111-5p
- hsa-miR-132-3p
- hsa-miR-6499-3p
- hsa-miR-214-5p
- hsa-miR-4430
- hsa-miR-488-3p
- hsa-miR-1-3p
- hsa-miR-5693
- hsa-miR-4270
- hsa-miR-1197
- hsa-miR-4422
- hsa-miR-2355-5p
- hsa-miR-1827
- hsa-miR-215-3p
- hsa-miR-143-5p
- hsa-miR-1972
- hsa-miR-6765-5p
- hsa-miR-1296-3p
- hsa-miR-4635
- hsa-miR-6739-5p
- hsa-miR-27a-3p
- hsa-miR-218-5p
- hsa-miR-4510
- hsa-miR-92a-3p
- hsa-miR-551b-5p
- hsa-miR-6793-3p
- hsa-miR-149-3p
- hsa-miR-6785-5p
- hsa-miR-6130
- hsa-miR-3679-3p
- hsa-miR-4723-5p
- hsa-miR-6754-5p
- hsa-miR-6883-5p
- hsa-miR-1910-3p
- hsa-miR-4717-5p
- hsa-miR-6077
- hsa-miR-940
- hsa-miR-7114-5p
- hsa-miR-5698
- hsa-miR-122-5p
- hsa-miR-6808-5p
- hsa-miR-6129
- hsa-miR-4728-5p
- hsa-miR-3657
- hsa-miR-500b-3p
- hsa-miR-484
- hsa-miR-6747-3p
- hsa-miR-6514-3p
- hsa-miR-513a-5p
- hsa-miR-4481
- hsa-miR-4441
- hsa-miR-650
- hsa-miR-3197
- hsa-miR-4725-3p
- hsa-miR-4687-3p
- hsa-miR-6773-3p
- hsa-miR-4745-5p
- hsa-miR-10b-5p
- hsa-miR-1277-5p
- hsa-miR-194-3p
- hsa-miR-34b-5p
- hsa-miR-504-3p
- hsa-miR-335-5p
- hsa-miR-3612
- hsa-miR-6133
- hsa-miR-2467-3p
- hsa-miR-6511a-5p
- hsa-miR-2110
- hsa-miR-7974
- hsa-miR-2682-5p
- hsa-miR-296-3p
- hsa-miR-6879-3p
